Organism: Mus musculus
Source: miEAA, GO Annotations indirect mature

microRNAs (37):
- mmu-miR-1b-5p
- mmu-miR-466k
- mmu-miR-466i-3p
- mmu-miR-1906
- mmu-miR-362-3p
- mmu-miR-129-5p
- mmu-miR-329-3p
- mmu-miR-466p-5p
- mmu-miR-466p-3p
- mmu-miR-466d-5p
- mmu-miR-511-3p
- mmu-miR-466f-3p
- mmu-miR-1949
- mmu-miR-466m-3p
- mmu-miR-5098
- mmu-miR-223-3p
- mmu-miR-466l-5p
- mmu-miR-466a-5p
- mmu-miR-466e-5p
- mmu-miR-466o-3p
- mmu-miR-297c-5p
- mmu-miR-1192
- mmu-miR-107-3p
- mmu-miR-103-3p
- mmu-miR-324-3p
- mmu-miR-1198-5p
- mmu-miR-26a-5p
- mmu-miR-466c-3p
- mmu-miR-1187
- mmu-miR-297b-5p
- mmu-miR-495-3p
- mmu-miR-345-5p
- mmu-miR-466i-5p
- mmu-miR-669f-3p
- mmu-miR-466b-3p
- mmu-miR-297a-5p
- mmu-miR-3057-5p

microRNA set: respiratory chain complex IV assembly (GO:0008535)
